GO term: ribokinase activity
Species: Candidozyma auris
Database: Gene Ontology annotations
Description: Catalysis of the reaction: ATP + D-ribose = ADP + D-ribose 5-phosphate.
Identifier: GO:0004747
Parent terms: is a phosphotransferase activity, alcohol group as acceptor; is a carbohydrate kinase activity
Aspect: molecular function
Evidence codes: IEA electronic annotation

Genes annotated directly (2):
- CJI97_004079: enables, IEA
- B9J08_003943: enables, IEA
